Organism: Homo sapiens
Source: Harmonizome dataset TargetScan Predicted Conserved microRNA Targets
Set type: microRNA
Association: target gene-microRNA associations predicted using conserved miRNA seed sequences
Measurement: association by computational motif search

Genes (190):
CSTPP1 TSPAN17 METTL4 PDIA4 TOB2 PLEKHG2 KPNA6 CEP44 NHSL3 RRP1B SULF1 SSH2 KCNIP2 CHIT1 ANGPT4 TENT4B SBDS DCX MAPK1 GOLT1A CBL CD226 EIF4G3 SOX7 BMP2
SPEG HSPA12A DACT1 GSDMC FOXG1 CACNA2D4 SLC39A9 NPAS4 SFT2D3 NEUROD1 IPO9 LBX2 MAPK1IP1L KCND1 MED19 OTUB2 PLAGL2 RBMS1 IQSEC2 ARRDC2 CDC40 XPNPEP3 QSER1 TBL1XR1 MAFG
CD3G ZNF652 SRSF10 ZNF71 PAPOLA PAX8 PDIK1L TLK2 SPEM2 DLAT ZDHHC9 HDAC4 RIT1 TOLLIP DYRK1A LENG9 SH3TC2 FKBP5 TRAF3 MED12L GRSF1 ATG12 PSMA5 SLC38A1 PHC3
TMCO1 PAPOLG VAT1L CRLF3 PAPPA ADD2 SOX6 SPOPL PARVA MRTFB PRELID2 RALGAPB SAR1A ZNF805 NFRKB EFNA5 SLC2A1 ZNF182 SEC63 H3-3B PDE1B UBE2W MREG RORA COQ10B
RASGRF1 GPM6B SLC30A8 CAMKK2 PSD3 DDX3X WDR37 XPO5 TRIL ENAH DCAF12 FZD5 SUFU KSR1 SYT12 RNF144B GLS CBX5 SRSF3 RBMS3 NFX1 SHANK3 FRMPD4 SEMA4D TMEM129
MPHOSPH8 IGDCC3 FBXL20 VAT1 PRR29 NSFL1C FAM234B DUSP8 REST ZNF507 MNT SCN5A HAPSTR1 KLHL5 CREBRF ABR SLC26A9 WNT10A RIMS4 C6orf89 CUEDC1 JADE2 KLF15 NODAL IGF1
GRB2 CSRNP3 BMP8B TBX6 LSM8 RBM14 PURB KMT5A ANKRD52 C1orf21 IGF1R PAG1 CALN1 ALPK3 EPG5 FBXO33 BRD3 BCL2L2 CSNK1G1 NXPE3 MEF2D MOCS1 RNF41 NUFIP2 GNAT1
RANBP10 OTUD7B PIK3R3 VANGL1 TANC2 AAK1 MTF1 SARM1 TFCP2L1 LPP DBT ELFN2 LDLRAD2 SPIN3 GIPC3

Gene set: hsa-miR-378c
Link: http://www.targetscan.org/cgi-bin/targetscan/vert_70/targetscan.cgi?mirg=hsa-miR-378c
